# potassium ion import across plasma membrane

Organism: Canis lupus familiaris
Source: Gene Ontology annotations
Aspect: biological process
Evidence codes: IBA biological aspect of ancestor; IEA electronic annotation

The directed movement of potassium ions from outside of a cell, across the plasma membrane and into the cytosol.

Genes annotated directly (4):
- ATP4A (ATPase H+/K+ transporting subunit alpha): involved in, IEA; IBA
- KCNJ1 (potassium inwardly rectifying channel subfamily J member 1): involved in, IEA; IBA
- ATP1A1 (ATPase Na+/K+ transporting subunit alpha 1): involved in, IEA; IBA
- KCNK9 (potassium two pore domain channel subfamily K member 9): involved in, IBA

Genes annotated directly: involved in, IBA; IEA (14):
ATP12A, ATP1B1, ATP1B3, ATP4B, KCNJ10, KCNJ11, KCNJ13, KCNJ14, KCNJ15, KCNJ16, KCNJ2, KCNJ3, KCNJ8, KCNJ9

Genes annotated directly: involved in, IEA (19):
- SLC12A6 (solute carrier family 12 member 6)
- ATP1B2 (ATPase Na+/K+ transporting subunit beta 2)
- A0A8I3N421
- SLC12A8 (solute carrier family 12 member 8)
- KCNH2 (potassium voltage-gated channel subfamily H member 2)
- SLC12A7 (solute carrier family 12 member 7)
- SLC12A2 (solute carrier family 12 member 2)
- ATP1A2 (ATPase Na+/K+ transporting subunit alpha 2)
- KCNE2 (potassium voltage-gated channel subfamily E regulatory subunit 2)
- SLC12A1 (solute carrier family 12 member 1)
- ATP1A3 (ATPase Na+/K+ transporting subunit alpha 3)
- HCN2 (hyperpolarization activated cyclic nucleotide gated potassium and sodium channel 2)
- SLC12A3 (solute carrier family 12 member 3)
- SLC12A4 (solute carrier family 12 member 4)
- SLC12A5 (solute carrier family 12 member 5)
- KCNJ6 (potassium inwardly rectifying channel subfamily J member 6)
- KCNQ1 (potassium voltage-gated channel subfamily Q member 1)
- KCNJ12 (potassium inwardly rectifying channel subfamily J member 12)
- HCN4 (hyperpolarization activated cyclic nucleotide gated potassium channel 4)

Identifier: GO:1990573
Parent terms: is a potassium ion transmembrane transport; is a inorganic cation import across plasma membrane
